Organism: Mus musculus
Source: Mouse Genome Informatics, Mammalian Phenotype annotations of single-gene genotypes

Genes whose perturbation gives this phenotype (2):
- Cdnf (cerebral dopamine neurotrophic factor): Cdnf<tm1.1Uhb>/Cdnf<tm1.1Uhb> PMID:31783118
- Gdnf (glial cell line derived neurotrophic factor): Gdnf<tm1Lmgd>/Gdnf<+> PMID:11774071

Phenotype: abnormal submucous nerve plexus morphology
any structural anomaly of the gangliated plexus of unmyelinated nerve fibers that ramify the stomach and intestinal submucosa
Identifier: MP:0010800
Synonyms: abnormal Henle's plexus morphology; abnormal Meissner's plexus morphology; abnormal Remak plexus morphology; abnormal submucosal plexus morphology
Parent terms: is a abnormal enteric nervous system morphology
